regulation of heterochromatin formation
Macaca mulatta, Gene Ontology annotations

Any process that modulates the frequency, rate, extent or location of heterochromatin formation.

Identifier: GO:0031445
Synonyms: regulation of heterochromatin assembly
Parent terms: is a regulation of gene expression; is a regulation of heterochromatin organization
Regulates: regulates heterochromatin formation
Child terms with annotated genes: regulation of regulatory ncRNA-mediated heterochromatin formation (3); negative regulation of heterochromatin formation (10); positive regulation of heterochromatin formation (1); regulation of rDNA heterochromatin formation (2); regulation of siRNA-independent facultative heterochromatin formation (1)
Aspect: biological process
Evidence codes: IBA biological aspect of ancestor

Genes annotated directly (1):
- BAZ1A (bromodomain adjacent to zinc finger domain 1A): involved in, IBA

Further genes annotated to more specific terms (12):
- DNMT3L (DNA methyltransferase 3 like)
- DYRK1A (dual specificity tyrosine phosphorylation regulated kinase 1A)
- ELANE (elastase, neutrophil expressed)
- ERH (ERH mRNA splicing and mitosis factor)
- ERI1 (exoribonuclease 1)
- ERI2 (ERI1 exoribonuclease family member 2)
- ERI3 (ERI1 exoribonuclease family member 3)
- KMT2A (lysine methyltransferase 2A)
- PADI4 (peptidyl arginine deiminase 4)
- PHF2 (PHD finger protein 2)
- PHF8 (PHD finger protein 8)
- TPR (translocated promoter region, nuclear basket protein)
